# ZNF280C (zinc finger protein 280C)

Organism: Homo sapiens
Source: ChEA3, Enrichr query co-occurrence library
Content: the 300 genes that most often appear with the factor in gene lists submitted for enrichment analysis

Co-occurring genes (298):
NCOA3, EGR1, LRIG1, PDPK1, AURKB, LCOR, POLR1B, PHF6, GNPDA1, PXDN, INSL6, HOOK2, BHLHE40, MKI67, POLR1G, ATRX, TOP2A, SLC7A11, STAG2, TMPO, MAP1B, PHIP, ANLN, ZBTB33, POPDC1,
ATAD5, PCDHB16, THOC2, SLC4A7, DDR2, QSER1, CDK6, JUN, RRM2, MYC, HHAT, PHLDA1, PKN1, SCML2, VIM, CENPF, PIGU, PSAT1, ACSL4, CELSR1, MIS18BP1, AKAP12, NUFIP2, DUSP12, HNRNPU,
AFF4, KIF11, TXNIP, ATP11C, KLHL15, HMGCS1, LMNB1, EFNA2, ASPM, AHCTF1, EPRS1, THBS1, POLA1, FOS, POLR3G, COLEC11, CENPE, CISD2, TRAF3, MCM7, MCM4, DDIT4, GXYLT1, FZD9, DLEC1,
LBR, CCN2, KIF23, KIF4A, TNRC6B, CBX5, CHD6, ECT2, MELTF, PSIP1, HELLS, PHC3, STMN1, XIAP, SLC7A5, CDK1, ETS1, NUP153, SLC38A2, SLC39A10, N4BP2, CDCA7, DDX21, ARHGAP42, SERPINB8,
SMG1, FLNA, POLR2D, TIPARP, IRS2, SMC4, CCNA2, HOOK1, RICTOR, ADD3, TRIM59, CCNE2, DNMT1, SMARCA1, SGK1, PBK, PHLDB2, PGAP1, DTL, ASNS, CHD9, SRCAP, ATAD2, ZMYM2, ALMS1,
SLC12A2, EZH2, MTHFD2, CTDSP2, PARP1, CTDSPL2, BRCA2, SMC3, BTG2, RRP15, VSIG2, UTP14A, DUSP6, AKAP11, TOP2B, TPX2, DPYSL2, MRTFA, SMARCAD1, GCLC, BRWD3, ARID2, MSH6, KLF12, RFX7,
CUL4B, E2F7, G2E3, DLGAP5, KNL1, CHD7, KDM3A, HMGB2, CPEB4, ARRDC3, TFRC, MGAM, HSPB1, H1-2, RACGAP1, LPP, KLHL24, NEDD4L, NOC3L, ATF3, FEM1C, MATR3, U2SURP, NFAT5, CEP55,
CHEK2, RPS6KA3, NDRG1, UHRF1, PCLAF, KNTC1, DKC1, CHIC1, EEA1, OSBPL8, MRPL36, SOS1, GDF15, SLC38A1, ABL2, ERRFI1, PLK2, METAP2, DHX15, TRIM24, SINHCAF, CHORDC1, B3GNT2, PSD3, ATP7A,
BAZ1A, MCM6, ARID5B, INTS2, MMD, TXLNG, CREBRF, DHX9, NUF2, NOP58, PRNP, NCAPG, TIPIN, ZMAT3, PITRM1, KPNA2, SLC22A5, DDX46, MLF2, CCND2, SMARCA5, PNN, ACAP2, MORC3, CDKN1A,
MCM3, RBM12B, DOCK11, TSC22D3, TMEM97, TNPO1, ZBTB10, SMC2, TTK, PLS1, UPF3B, PIK3R1, CEMIP2, CD44, ARHGAP11A, GINS1, CPA4, ZNF292, H2AX, TOPBP1, HSP90AA1, KCTD12, ZFP36L2, ZNF148, NUCKS1,
ELK4, USP1, BCLAF1, SMURF2, BIRC5, CLU, ABCB1, TP53INP1, ELF4, BAZ2A, CCNT2, PLCB4, ARL5B, ITPRID2, RPRD2, HOOK3, CASK, SIRT1, PRIM1, PAPOLG, ENC1, SACS, CHD1, CDC7, DDX3X,
RANBP2, BPTF, TAOK1, CDC6, SP4, EFR3A, RRP1B, NIBAN1, PIK3R3, GLCCI1, MAD2L1, CBL, ASAP1, PRKDC, EPB41, CDCA8, ZNF326, NQO1, MED13, IL6ST, LMO7, SLC2A1, TRIM2
